Organism: Caenorhabditis elegans
Source: WormEnrichr library Coexpression Predicted GO Biological Process 2018
Set type: genes predicted for the term from their co-expression with genes already linked to it

Genes (156):
acy-1, aex-3, ags-3, ain-1, apb-1, apl-1, aqp-2, asd-2, ast-1, atf-2, B0198.3, bug-1, C17H11.6, C56G2.4, casc-3, ccep-290, ceh-20, ceh-34, ceh-48, ceh-6, cfz-2, che-12, che-2, che-3, col-121,
cpna-5, cst-1, cwn-2, daf-10, daf-19, dct-1, dep-1, dhcr-7, dlg-1, dma-1, dpy-27, dsh-1, dyf-19, eat-16, ebax-1, efn-2, egl-30, elt-6, epc-1, ergi-3, exc-4, exc-9, eya-1, F10E7.9, F14B4.1,
F47G4.4, fmi-1, fox-1, frm-3, ftt-2, gcy-35, gldi-4, goa-1, gpb-2, grdn-1, hbl-1, his-71, hlb-1, hmg-1.2, hmr-1, ift-81, ina-1, jkk-1, jmjd-3.1, jnk-1, kal-1, klc-2, ldb-1, let-526, let-60,
lgl-1, lhpp-1, lin-11, lin-39, lrch-1, mab-20, mab-5, madd-2, maea-1, mapk-15, marc-4, mbk-2, mec-6, mec-8, mgl-1, mig-10, mks-3, mls-2, mps-2, nab-1, nhr-49, nsy-4, obr-3, pac-1, pha-4,
plx-2, pmk-1, pmk-2, pmk-3, pptr-1, pros-1, ptp-3, puf-9, rab-14, rabr-1, rgs-1, rhgf-2, ric-3, rrc-1, sad-1, sax-3, sdn-1, sfrp-1, slo-1, smp-1, sol-1, sox-2, spc-1, stn-1, sucl-1,
sup-12, sup-37, syd-1, syd-2, syg-2, sym-2, syx-3, tbx-2, toca-1, tol-1, ttx-1, twf-2, twk-49, unc-119, unc-129, unc-3, unc-30, unc-41, unc-5, unc-6, unc-62, unc-70, unc-73, unc-83, unc-86,
unc-97, vab-23, vab-3, Y67D8C.9, zag-1, zfp-1

Set: plasma membrane bounded cell projection morphogenesis (GO:0120039)
